# plastid outer membrane

Organism: Homo sapiens
Source: Harmonizome dataset COMPARTMENTS Text-mining Protein Localization Evidence Scores
Set type: cellular component
Association: protein-cellular component associations from automated text-mining of biomedical literature
Measurement: association by text-mining

The outer, i.e. cytoplasm-facing, lipid bilayer of the plastid envelope. (Gene Ontology, GO_0009527)

Genes (22):
- SAMM50 (SAMM50 sorting and assembly machinery component)
- SLC25A1 (solute carrier family 25 member 1)
- CTPS1 (CTP synthase 1)
- HSP90AA1 (heat shock protein 90 alpha family class A member 1)
- ARL2 (ARF like GTPase 2)
- GZMK (granzyme K)
- A4GALT (alpha 1,4-galactosyltransferase (P1PK blood group))
- NMT1 (N-myristoyltransferase 1)
- HAO1 (hydroxyacid oxidase 1)
- HAO2 (hydroxyacid oxidase 2)
- CHCHD4 (coiled-coil-helix-coiled-coil-helix domain containing 4)
- HSPA4 (heat shock protein family A (Hsp70) member 4)
- RIPK4 (receptor interacting serine/threonine kinase 4)
- COX4I1 (cytochrome c oxidase subunit 4I1)
- GFER (growth factor, augmenter of liver regeneration)
- TYRO3 (TYRO3 protein tyrosine kinase)
- PFN4 (profilin family member 4)
- PFN2 (profilin 2)
- ERVW-1 (endogenous retrovirus group W member 1, envelope)
- PFN1 (profilin 1)
- P4HB (prolyl 4-hydroxylase subunit beta)
- DHFR (dihydrofolate reductase)
